Social Behavior
Homo sapiens, Enrichr library PhenGenI Association 2021

Set type: genes mapped to variants associated with a trait
Resource: https://www.ncbi.nlm.nih.gov/gap/phegeni

Genes (48):
RPL26 HERPUD2 LOC100271832 RNA5SP196 DNAH11 SNTG1 MIR4300 ARL6IP1P3 SERP2 GPR151 LINC02817 PRPF38AP1 SEPTIN2P1 SYT1 PPIAP22 DUSP10 SIAH3 SLC25A28 MYCN CYRIA SRIP1 ATG3P1 DPYD MTHFD2P1 MATCAP2
GATA3-AS1 SLC1A3 LINC00486 IGSF5 PGBD5 MOB3B RPS7P6 MIR548AG1 MIR8079 QDPR DLGAP1 RPS24P4 HSPE1P1 MIR548X MACROD2 CCBE1 CDK4P1 TBX20 NKX2-3 NDE1P1 EEPD1 HNRNPKP4 B3GALT5-AS1
